hereditary spastic paraplegia 2
Homo sapiens, GenCC gene-disease validity submissions

Identifier: MONDO:0010733

Genes (1):
- PLP1 (proteolipid protein 1): moderate (x-linked, Ambry Genetics); supportive (x-linked, Orphanet) PMID:20301361; definitive (x-linked, G2P) PMID:8320699 PMID:8956049; strong (x-linked, PanelApp Australia) PMID:20301361
